# rhizomelic chondrodysplasia punctata

Organism: Xenopus tropicalis
Source: Alliance of Genome Resources disease annotations
Evidence codes: IEA electronic annotation

A chondrodysplasia punctata that is characterized by disproportionately short stature primarily affecting the proximal parts of the extremities, a typical facial appearance including a broad nasal bridge, epicanthus, high-arched palate, dysplastic external ears, and micrognathia, congenital contractures, characteristic ocular involvement, dwarfism, and severe mental retardation with spasticity.

Associated genes (1):
- agps (alkylglycerone phosphate synthase): implicated via orthology, IEA based on AGPS (Hsa)

Further genes annotated to more specific terms (4):
- gnpat (glyceronephosphate O-acyltransferase)
- LOC100494829 (dihydroxyacetone phosphate acyltransferase)
- pex5 (peroxisomal biogenesis factor 5)
- far1 (fatty acyl-CoA reductase 1)

Identifier: DOID:2580
Synonyms: chondrodysplasia punctata, rhizomelic form; rhizomelic chondrodysplasia punctatas
Parent terms: is a autosomal recessive disease; is a chondrodysplasia punctata; is a peroxisomal disease
Child terms with annotated genes: rhizomelic chondrodysplasia punctate type 4 (1); rhizomelic chondrodysplasia punctata type 2 (2); rhizomelic chondrodysplasia punctata type 3 (1); rhizomelic chondrodysplasia punctata type 5 (1)
